GOMF_SUPERCOILED_DNA_BINDING
Mus musculus, MSigDB 2026.2.Mm, GO molecular function

supercoiled DNA binding

Exact source: GO:0097100

Members (6):
Hmgb1, Hmgb2, Psip1, Rps3, Top1, Top2a
